Set: elephantiasis
Species: Homo sapiens
Database: Harmonizome dataset DISEASES Text-mining Gene-Disease Association Evidence Scores
Set type: disease
Association: gene-disease associations from automated text-mining of biomedical literature
Measurement: association by text-mining

Genes (44):
MFF SRCIN1 TRPC4AP NF1 NCF2 GPT IL4 PDSS1 CD27 FEN1 NOD1 UBE2K MLLT1 HLA-DQA1 HLA-DQA2 MRAP TNFRSF18 FLT4 NFIC NFIX TLR1 CHIT1 HLA-DQB1 RNASE2 IL7
ENO1 CYBA EPX TLR2 EDN1 HLA-DQB3 HMGA2 IL10 DLL1 RNASE3 IFNG SELL COL1A2 MAPK14 NOD2 PDPN TSHR MAPK3 TLR9
